Organism: Caenorhabditis elegans
Source: Alliance of Genome Resources disease annotations
Evidence codes: IEA electronic annotation

Associated genes (1):
- dyc-1 (Dystrophin-like protein 1): implicated via orthology, IEA based on NOS1AP (Hsa)

Disease: nephrotic syndrome type 22
A familial nephrotic syndrome characterized by onset of progressive kidney dysfunction in infancy, edema, hypoproteinemia, proteinuria, microscopic hematuria, effacement of the podocyte foot processes, glomerulosclerosis, and thickening of the glomerular basement membrane that has material basis in homozygous or compound heterozygous mutation in the NOS1AP gene on chromosome 1q23.3.
Identifier: DOID:0112268
Synonyms: NOS1AP-RELATED CONDITION; NPHS22
Parent terms: is a autosomal recessive disease; is a familial nephrotic syndrome
